increased circulating leucine level
Mus musculus, Mouse Genome Informatics, Mammalian Phenotype annotations of single-gene genotypes

increase in the amount per unit of blood of leucine, 2-amino-4-methylpentanoic acid, an essential branched-chain alpha-amino acid that is used in the biosynthesis of proteins

Identifier: MP:0030750
Synonyms: hyperleucinaemia; hyperleucinemia
Parent terms: is a increased circulating amino acid level; is a increased leucine level; is a abnormal circulating leucine level

Genes whose perturbation gives this phenotype (2):
- Bckdhb (branched chain ketoacid dehydrogenase E1, beta polypeptide): Bckdhb<em1(IMPC)J>/Bckdhb<em1(IMPC)J> PMID:36880392
- Slc38a3 (solute carrier family 38, member 3): Slc38a3<m1Ingm>/Slc38a3<m1Ingm> PMID:26490457
